Compounds and their targets, Probes & Drugs
Organism: Homo sapiens
Each line gives the genes, then the name.

CHAT (inhibitor; biochemical pActivity 6.4) -> naphthylvinylmethylpyridine
CHEK1 (biochemical pActivity 4.28); HTT (biochemical pActivity 4.9); TSHR (biochemical pActivity 4.5) -> PD004541
CHEK1 (biochemical pActivity 4.5) -> PD236476
CHEK1 (biochemical pActivity 4.77); MAP2K1 (biochemical pActivity 4.91); AURKA (biochemical pActivity 6.54) -> PD004441
CHEK1 (biochemical pActivity 4.78) -> PD242329
CHEK1 (biochemical pActivity 4.97); CDK1 (biochemical pActivity 4.53) -> WAY-239320
CHEK1 (biochemical pActivity 5.04) -> PD120278
CHEK1 (biochemical pActivity 5.21) -> PD005584
CHEK1 (biochemical pActivity 5.33); CHEK2 (biochemical pActivity 8.1) -> PD085222
CHEK1 (biochemical pActivity 5.76); CDK1 (biochemical pActivity 5.3) -> PD005583
CHEK1 (biochemical pActivity 5.85); PKMYT1 (biochemical pActivity 5.92) -> PD148710
CHEK1 (biochemical pActivity 5.97); CHEK2 (biochemical pActivity 8.05) -> PD083620
CHEK1 (biochemical pActivity 6.07) -> PD004544
CHEK1 (biochemical pActivity 6.1) -> PD218530
CHEK1 (biochemical pActivity 6.24) -> PD183420
CHEK1 (biochemical pActivity 6.3); GPR35 (cellular pActivity 5.47) -> DOXANTRAZOLE
CHEK1 (biochemical pActivity 6.85) -> PD005679
CHEK1 (biochemical pActivity 6.85); CHEK2 (biochemical pActivity 7.96) -> PD085383
CHEK1 (biochemical pActivity 7.01) -> PD182708
CHEK1 (biochemical pActivity 7.1) -> PD083431
CHEK1 (biochemical pActivity 7.21); CDK7 (biochemical pActivity 5.19) -> PD085296
CHEK1 (biochemical pActivity 7.32); CDK7 (biochemical pActivity 5.4) -> PD084852
CHEK1 (biochemical pActivity 7.47); CDK7 (biochemical pActivity 6.32) -> PD084941
CHEK1 (biochemical pActivity 7.52); CDK7 (biochemical pActivity 6.38) -> PD085337
CHEK1 (biochemical pActivity 7.58); KCNH2 (cellular pActivity 4.32) -> PD084876
CHEK1 (biochemical pActivity 7.64); KCNH2 (cellular pActivity 4.34) -> PD084327
CHEK1 (biochemical pActivity 7.67); KCNH2 (cellular pActivity 4.49) -> PD083602
CHEK1 (biochemical pActivity 7.69); KCNH2 (cellular pActivity 4.54) -> PD083775
CHEK1 (biochemical pActivity 7.7) -> PD059108
CHEK1 (biochemical pActivity 7.71); KCNH2 (cellular pActivity 4.75) -> PD084173
CHEK1 (biochemical pActivity 7.72); CDK2AP1 (biochemical pActivity 5.27) -> PD081911
CHEK1 (biochemical pActivity 7.76); KCNH2 (cellular pActivity 4.94) -> PD083285
CHEK1 (biochemical pActivity 7.79) -> Chk1-IN-6
CHEK1 (biochemical pActivity 7.7; cellular pActivity 7.7) -> BIS-IMIDE A
CHEK1 (biochemical pActivity 7.81); KCNH2 (cellular pActivity 4.98) -> PD082500
CHEK1 (biochemical pActivity 7.87); KCNH2 (cellular pActivity 5.03) -> PD082646
CHEK1 (biochemical pActivity 7.89); CDK7 (biochemical pActivity 5.31) -> PD084613
CHEK1 (biochemical pActivity 7.89); KCNH2 (cellular pActivity 5.08) -> PD083314
CHEK1 (biochemical pActivity 7.92) -> PD006130
CHEK1 (biochemical pActivity 7.92); CDK7 (biochemical pActivity 5.89) -> PD082216
